Organism: Bos taurus
Source: Gene Ontology annotations
Aspect: molecular function
Evidence codes: IBA biological aspect of ancestor; IDA direct assay; IEA electronic annotation; ISS sequence or structural similarity

Genes annotated directly (6):
- CTBP1 (C-terminal binding protein 1): enables, IBA
- CTBP2 (C-terminal binding protein 2): enables, IBA
- CXXC5 (CXXC finger protein 5): enables, ISS; IEA
- MEF2A (myocyte enhancer factor 2A): enables, ISS; IEA
- NLRP3 (NLR family pyrin domain containing 3): enables, ISS; IBA
- PTMA (prothymosin alpha): enables, IDA PMID:11897665; IEA

Genes annotated directly: enables, IEA (85):
- BCL3 (BCL3 transcription coactivator)
- BMAL1 (basic helix-loop-helix ARNT like 1)
- CARM1 (coactivator associated arginine methyltransferase 1)
- CCNT1 (cyclin T1)
- CEBPA (CCAAT enhancer binding protein alpha)
- CEBPG (CCAAT enhancer binding protein gamma)
- CGGBP1 (CGG triplet repeat binding protein 1)
- CHD4 (chromodomain helicase DNA binding protein 4)
- CNOT7 (CCR4-NOT transcription complex subunit 7)
- CREBBP (CREB binding protein)
- CRY1 (cryptochrome circadian regulator 1)
- DAZAP2 (DAZ associated protein 2)
- DDX20 (DEAD-box helicase 20)
- DGKQ (diacylglycerol kinase theta)
- E2F1
- EBF4 (EBF family member 4)
- EP300 (E1A binding protein p300)
- FOXC1 (forkhead box C1)
- FOXH1 (forkhead box H1)
- GATA6 (GATA binding protein 6)
- GRHL1
- GRHL2
- HCFC1 (host cell factor C1)
- HDAC1 (histone deacetylase 1)
- HDAC11 (histone deacetylase 11)
- HDAC2 (histone deacetylase 2)
- HDAC5 (histone deacetylase 5)
- HDAC7 (histone deacetylase 7)
- HDAC9 (histone deacetylase 9)
- HMGB2 (high mobility group box 2)
- HOXA7 (homeobox A7)
- HOXC13 (homeobox C13)
- INTS13 (integrator complex subunit 13)
- KAT2A (lysine acetyltransferase 2A)
- KAT2B (lysine acetyltransferase 2B)
- KAT5 (lysine acetyltransferase 5)
- KAT6A (lysine acetyltransferase 6A)
- KDM1A (lysine demethylase 1A)
- LDB1 (LIM domain binding 1)
- LYAR (Ly1 antibody reactive)
- MAPK3 (mitogen-activated protein kinase 3)
- MED1 (mediator complex subunit 1)
- MEF2D (myocyte enhancer factor 2D)
- MLXIPL (MLX interacting protein like)
- MYC
- MYOCD (myocardin)
- NBN (nibrin)
- NEK6 (NIMA related kinase 6)
- NFIA (nuclear factor I A)
- NKX3-1 (NK3 homeobox 1)
- NLK (nemo like kinase)
- NOC2L (NOC2 like nucleolar associated transcriptional repressor)
- PARK7 (Parkinsonism associated deglycase)
- PARP10 (poly(ADP-ribose) polymerase family member 10)
- PBX1 (PBX homeobox 1)
- PER1 (period circadian regulator 1)
- PHKG1 (phosphorylase kinase catalytic subunit gamma 1)
- PIAS1 (protein inhibitor of activated STAT 1)
- PRDM16 (PR/SET domain 16)
- PSMC5 (proteasome 26S subunit, ATPase 5)
- PURB (purine rich element binding protein B)
- RB1 (RB transcriptional corepressor 1)
- RELA (RELA proto-oncogene, NF-kB subunit)
- SDR16C5 (short chain dehydrogenase/reductase family 16C member 5)
- SIRT1 (sirtuin 1)
- SIRT2 (sirtuin 2)
- SMAD2 (SMAD family member 2)
- SMAD3 (SMAD family member 3)
- SMARCD3 (SWI/SNF related, matrix associated, actin dependent regulator of chromatin, subfamily d, member 3)
- SOST (sclerostin)
- SOX8
- SRF (serum response factor)
- STAT3 (signal transducer and activator of transcription 3)
- TAF7 (TATA-box binding protein associated factor 7)
- TAF9 (TATA-box binding protein associated factor 9)
- TBX2
- TCF12
- TPT1 (tumor protein, translationally-controlled 1)
- TRIM6 (tripartite motif containing 6)
- TWIST1
- YAP1 (Yes1 associated transcriptional regulator)
- YWHAZ (tyrosine 3-monooxygenase/tryptophan 5-monooxygenase activation protein zeta)
- YY1
- ZBTB49 (zinc finger and BTB domain containing 49)
- ZNF516 (zinc finger protein 516)

Genes annotated directly: enables, ISS (4):
RBFOX2 PSIP1 RBPJ EIF4E

Further genes annotated to more specific terms (183):
STING1, WBP2, DNAAF4, RXRA, SOX17, ZBTB8A, JUP, LATS1, HES1, TMF1, MAD2L2, NR4A3, TBX20, FAF1, GTF2H1, MMS19, NFE2L2, DDX5, FOS, DHX9, SMARCA4, NR1H4, HNF4A, AR, ZNF366,
TP53BP2, NCOA2, NCOR1, CTNNB1, ACTB, TRIM24, CRY2, TCF21, TRIM68, GTF2A2, ANKRD2, GSK3B, ELK1, RNF6, LHX3, HEY1, NCOA3, TGFB1I1, ARNT2, CRTC3, CCDC62, SETD1A, RESTB, HAND2, NCOA7,
CDKN2A, THRAP3, DDIT3, TAL1, DDX54, KDM4C, HIF1A, GTF2A1, CRTC2, NCAPG2, MED12, NR4A2, MTDH, GBX2, HCLS1, TRIB2, TAF4, NHLH2, TBK1, TAF4B, RARG, JUN, PPID, MLX, TRIB1,
MYOD1, BHLHE41, GFI1B, SMARCB1, BBS1, PROX1, MIXL1, DLL1, ESR1, DCAF1, ZFPM2, CDK5RAP3, WWP2, TACC2, HDAC3, DTX3L, GATA4, CD34, NSD1, ATF4, MED24, SRARP, NCOA1, TCF15, POU4F1,
DAXX, TADA3, NOTCH2, NEUROD1, HES6, MAP3K10, NR1H3, MED16, CITED2, HIF1AN, ANKRD1, HIPK2, NR4A1, MED4, ID2, PTPRT, CSNK2B, ATF2, PAGR1, USF1, AIP, CRKL, ASCL1, GATA1, CRX,
ARID1A, FOXP3, ETS1, PSMA6, SIK1, LRIF1, PPARGC1A, TRIP4, UHRF2, STRN, TACC1, NR0B2, SCX, PARP9, BUD31, ASCL2, CNOT1, TCF23, COMMD7, BCAS3, TP53BP1, MED17, TAF6, SNW1, KAT8,
COMMD6, GATA2, DACT1, LEF1, XPC, HSPB1, SIN3A, CRTC1, SLC30A9, RNF25, CTDP1, POU1F1, EGR2, BHLHE40, KLF4, MKKS, RNF14, STAT5B, NR0B1, NR1I2, E4F1, PRKCB, BBS2, DCAF13, PKN1,
PDCD11, NRIP1, ID3, HAND1, DNMT3A, UBXN7, ZFPM1, YWHAH

GO term: DNA-binding transcription factor binding
Binding to a DNA-binding transcription factor, a protein that interacts with a specific DNA sequence (sometimes referred to as a motif) within the regulatory region of a gene to modulate transcription.
Identifier: GO:0140297
Parent terms: is a transcription factor binding
Child terms with annotated genes: cAMP response element binding protein binding (7); bHLH transcription factor binding (20); RNA polymerase II-specific DNA-binding transcription factor binding (200)
